# Congenital mesoblastic nephroma

Organism: Homo sapiens
Source: Enrichr library Rare Diseases GeneRIF ARCHS4 Predictions
Set type: genes associated with a disease
Resource: https://www.ncbi.nlm.nih.gov/gene/about-generif

Genes (200):
KPNB1, PDIA4, IPO7, CANX, GANAB, UBFD1, EIF4G1, TRIM24, DDX42, CNOT1, UBTF, DDB1, SRCAP, ANKRD52, ATRN, CAPRIN1, SACS, RACGAP1, ANAPC1, SUPT6H, UGGT1, HUWE1, TASOR2, AHSG, SEPTIN9,
ELP1, APOB, UBR4, KDM5C, TCF3, ESPL1, NCAPD3, HECTD1, GCN1, PRC1, NCAPD2, ILF3, UBAP2L, IGFBP1, SFPQ, TNPO2, VARS1, POLR2A, NUP153, HNRNPU, EIF3A, SETD1A, POM121, IPO5, NOP9,
DHX9, U2AF2, SREBF2, ITIH2, GTF3C1, SMG5, DHX38, SF3B3, WNK1, RBM12, XPOT, BAG6, MTOR, FGFR4, COL27A1, ARHGAP35, EP400, SMC4, RAD21, LARP1, SERPINA5, RRBP1, TRRAP, PRPF19, BLTP2,
PRRC2B, ACSL4, RFWD3, RPS6KA3, AHCY, YLPM1, SRRT, RELN, SMARCD1, PIP5K1A, HDGF, ATAD2, NOTUM, NONO, CPSF7, USP7, VAV2, CALR, LRPPRC, PRKDC, NOMO2, MYBL2, TAF15, PRRC2A, HTT,
DUSP9, TMPO, NCAPG2, CCDC183, ACLY, MDC1, RAVER1, TYMS, AGT, KDM1A, FUS, DYNC1H1, PRPF8, TRIO, LRRC59, TRIM28, CAD, UBA2, TPR, NUP210, PPM1G, ALYREF, CKAP5, HNRNPA3, PEG3,
HCFC1, QSOX2, HS2ST1, YBX1, TOPBP1, HNRNPL, LMNB1, RALGAPB, HIRA, NSD2, TM9SF4, EIF3B, SLC7A1, INCENP, LMNB2, SMPD4, KIFC1, CLTC, TUBB, ARHGAP11A, TRIP12, SPTBN1, ATXN2L, EIF3C, PBX2,
PLCG1, SEMA4G, CHD4, PTPRS, BPIFB2, SERPIND1, BAZ1B, MAZ, E2F1, ZBTB12, NOMO1, PTPN11, ABL1, TICRR, CARM1, FOXM1, KDM3B, ZC3H7B, KHSRP, HNRNPUL1, TPX2, GTF2I, NUP98, NUP205, DHX37,
XPO1, ASXL1, MCM3, MCM7, MCM4, POLD1, SSRP1, POLR1A, SRSF1, ACIN1, TCF20, EEF2, HDLBP, MYBBP1A, PTBP1, SNRNP200, PANK3, DIDO1, RAD23B, SRRM2, EIF4B, CCAR2, POLE, DHRS2, FAM168B
